# Ran protein signal transduction

Organism: Nakaseomyces glabratus CBS 138
Source: Gene Ontology annotations
Aspect: biological process
Evidence codes: IEA electronic annotation

An intracellular signaling cassette in which a small monomeric GTPase of the Ran subfamily relays a signal.

Genes annotated directly (1):
- CAGL0J05346g: acts upstream of or within, IEA

Identifier: GO:0031291
Parent terms: is a small GTPase-mediated signal transduction
